Organism: Mus musculus
Source: Rat Genome Database disease ontology annotations
Evidence codes: IDA direct assay; IEP expression pattern; IMP mutant phenotype; ISO sequence orthology

Genes annotated directly (38):
- Abo (ABO, alpha 1-3-N-acetylgalactosaminyltransferase and alpha 1-3-galactosyltransferase): susceptibility, ISO PMID:22464692
- Anxa2 (annexin A2): severity, IMP PMID:26371245
- Ccl17 (C-C motif chemokine ligand 17): ISO PMID:16387607
- Ccl5 (C-C motif chemokine ligand 5): IEP PMID:20720199 | treatment, IEP PMID:27175332
- Cftr (CF transmembrane conductance regulator): IMP PMID:11390493; IMP PMID:15039325; ISO PMID:28756021; 1 more
- Chit1 (chitinase 1): IEP PMID:29891554
- Crp (C-reactive protein, pentraxin-related): ISO PMID:19561148; ISO PMID:22864910
- Csf2 (colony stimulating factor 2 (granulocyte-macrophage)): treatment, IDA PMID:1966550
- Cxcl15 (C-X-C motif chemokine ligand 15): treatment, IEP PMID:27175332
- Cxcr1 (C-X-C motif chemokine receptor 1): treatment, ISO PMID:18059279
- Dctn4 (dynactin 4): ISO from CTD PMID:22772370
- Defb1 (defensin beta 1): susceptibility, ISO PMID:17960157
- Fgf2 (fibroblast growth factor 2): treatment, ISO PMID:26617350
- Fgf7 (fibroblast growth factor 7): treatment, ISO PMID:11076810
- Fut2 (fucosyltransferase 2): ISO PMID:27503233
- Gsta4 (glutathione S-transferase, alpha 4): susceptibility, IMP PMID:22038048
- Gstp1 (glutathione S-transferase, pi 1): susceptibility, ISO PMID:18976645
- H2-Aa (histocompatibility 2, class II antigen A, alpha): ISO PMID:10228112
- Il13 (interleukin 13): ISO PMID:16387607
- Il1b (interleukin 1 beta): treatment, ISO PMID:7486912; ISO PMID:7923933
- Il1rn (interleukin 1 receptor antagonist): ISO PMID:8327288
- Il24 (interleukin 24): ISO PMID:19399182
- Il27 (interleukin 27): ameliorates, IMP PMID:25074706
- Il33 (interleukin 33): IEP PMID:28401938
- Il6 (interleukin 6): treatment, IEP PMID:27175332
- Irak3 (interleukin-1 receptor-associated kinase 3): severity, IMP PMID:16917541
- Klrk1 (killer cell lectin-like receptor subfamily K, member 1): IMP PMID:18832705
- Mapk8 (mitogen-activated protein kinase 8): ameliorates, IMP PMID:27506464
- Mbl2 (mannose-binding lectin (protein C) 2): onset, ISO PMID:20068595
- Pten (phosphatase and tensin homolog): exacerbates, IMP PMID:29246444
- Ptx3 (pentraxin related gene): susceptibility, ISO PMID:20927127
- Sftpb (surfactant associated protein B): ameliorates, ISO PMID:20007532
- Slc26a9 (solute carrier family 26, member 9): ISO PMID:29635781
- Slc6a14 (solute carrier family 6 (neurotransmitter transporter), member 14): ISO PMID:28756021; ISO PMID:29635781
- Slc9a3 (solute carrier family 9 (sodium/hydrogen exchanger), member 3): ISO PMID:29635781
- Tlr5 (toll-like receptor 5): IMP PMID:20566829
- Tnf (tumor necrosis factor): treatment, IDA PMID:8168971; IEP PMID:27175332; ISO PMID:7923933
- Tnfrsf1a (tumor necrosis factor receptor superfamily, member 1a): IMP PMID:20448050

Shown not to apply (1):
- Defb1 : no association, ISO PMID:15820309; ISO PMID:20193032

Disease: Pseudomonas Infections
Infections with bacteria of the genus PSEUDOMONAS.
Identifier: DOID:9007417
Synonyms: Pseudomonas Infection
Parent terms: is a Gram-Negative Bacterial Infections
